Breast Implant-Associated Anaplastic Large Cell Lymphoma
Homo sapiens, Harmonizome dataset DisGeNET Gene-Disease Associations

Link: https://www.disgenet.org/browser/0/1/0/C4528210
Set type: disease
Association: gene-disease associations curated from genetic association studies
Measurement: genetic association by data aggregation from genome-wide association and other genetic association studies

Genes (17):
JUNB, MYC, CD274, PRTN3, PDCD1, STAT3, RBM45, SMUG1, TNFRSF8, HLA-DRB1, JAK1, HLA-A, IFNG, TP53, ALK, IL13, SOAT1
